# GOBP_REGULATION_OF_ORGANELLE_ASSEMBLY

Organism: Homo sapiens
Source: MSigDB 2026.2.Hs, GO biological process

regulation of organelle assembly

Members (224):
ABI3, ABL1, ADAMTS16, AKT1, ALMS1, ARF4, ARHGAP35, ARHGEF9, ATG2A, ATG3, ATG5, ATM, BBS4, BECN1, BRCA1, C10orf90, C9orf72, CAPRIN1, CASKIN1, CAV3, CBLN1, CCDC15, CCDC88A, CCP110, CCSAP,
CDK10, CDK5RAP2, CDKL1, CDKL5, CEP120, CEP128, CEP135, CEP295, CEP295NL, CEP76, CEP97, CHEK2, CHMP1A, CHMP1B, CHMP2A, CHMP2B, CHMP3, CHMP4A, CHMP4B, CHMP4BP1, CHMP4C, CHMP5, CHMP6, CHMP7, CNOT1,
CNOT2, CNOT6, CNOT6L, CNTROB, CPAP, CRIPT, CROCC, CUL3, CYLD, DCDC2, DRG1, DYNC1H1, DYNC2LI1, DYNLT2B, ELAPOR1, EML3, ENTR1, EVI5L, EZR, FEZ1, FEZ2, FUZ, G3BP1, G3BP2, GAP43,
GDI2, GPSM2, GRID2, GSK3B, HAP1, HNRNPU, HSPA1A, HSPA1B, HTT, IFT140, IFT20, IFT88, IGF2BP1, IL1RAP, INTU, IQSEC2, KAT2A, KAT2B, KATNIP, KCTD10, KCTD17, KIF24, LATS1, LIMA1, LIMK2,
LPAR1, LRFN1, LRFN4, LRRC4B, LRRK2, LRRTM2, LRSAM1, LUZP1, MAP4, MAPK15, MARCHF7, MARK4, MCIDAS, MNS1, MOAP1, MPHOSPH9, MSN, MTM1, MTMR3, MTOR, NAT9, NBDY, NF2, NPM1, NUMA1,
NUP62, NUPR1, ODAD3, ODF2, ODF2L, PAN2, PAN3, PDCD6IP, PHF23, PIKFYVE, PINK1, PIP4K2A, PIP4K2B, PIP4K2C, PLK1, PLK2, PLK4, POC1B, PPP1R35, PRICKLE1, PRICKLE2, PRKAA1, PRKAA2, PTK2B, PTPRS,
RAB10, RAB11A, RAB11B, RAB11FIP3, RAB1B, RAB29, RAB3GAP1, RAB3GAP2, RAB5A, RABEP2, RABL3, RALB, RBM14, RBX1, RCC1, RDX, RIPOR2, RNF4, RNF5, SASS6, SAXO1, SAXO6, SCFD1, SDC1, SDC4,
SDCBP, SDCCAG8, SEC22B, SENP6, SEPTIN7, SEPTIN9, SH3GLB1, SMAD4, SMCR8, SNX18, SNX30, SNX4, SNX7, SPAG5, SPICE1, SPTBN2, STAM, STIL, STX18, STYXL1, SYNE1, SYNE2, TAPT1, TBC1D12, TBC1D14,
TBC1D30, TBC1D7, TCHP, TESK1, TMEM216, TMEM39A, TPR, TRAPPC12, TRIM32, TRIM37, TSG101, UBAP2L, UBQLN2, USP10, USP33, VPS11, VPS4B, WDPCP, WDR44, WDR45, WIPI1, WRAP73, YAP1, ZMYND10

Exact source: GO:1902115
